# S-methyl-5-thioribose-1-phosphate isomerase activity

Organism: Gallus gallus
Source: Gene Ontology annotations
Aspect: molecular function
Evidence codes: IBA biological aspect of ancestor; IEA electronic annotation

Catalysis of the reaction: S-methyl-5-thio-alpha-D-ribose 1-phosphate = S-methyl-5-thio-D-ribulose 1-phosphate.

Genes annotated directly (1):
- MRI1 (methylthioribose-1-phosphate isomerase 1): enables, IEA; IBA

Identifier: GO:0046523
Synonyms: 5-methylthioribose-1-phosphate isomerase activity
Parent terms: is a intramolecular oxidoreductase activity, interconverting aldoses and ketoses
